immunodeficiency 100
Rattus norvegicus, Alliance of Genome Resources disease annotations

A primary immunodeficiency disease that is characterized by onset of respiratory insufficiency due to pulmonary alveolar proteinosis in the first months of life and that has material basis in heterozygous mutation in the OAS1 gene on chromosome 12q24.

Identifier: DOID:0061070
Synonyms: IMD100; immunodeficiency 100 with pulmonary alveolar proteinosis and hypogammaglobulinemia; PAPHG; PULMONARY ALVEOLAR PROTEINOSIS WITH HYPOGAMMAGLOBULINEMIA
Parent terms: is a autosomal dominant disease; is a respiratory failure; is a agammaglobulinemia; is a Leukocytosis; is a Splenomegaly
Evidence codes: IEA electronic annotation

Associated genes (3):
- Oas1a (2'-5' oligoadenylate synthetase 1A): implicated via orthology, IEA based on OAS1 (Hsa)
- Oas1b (2-5 oligoadenylate synthetase 1B): implicated via orthology, IEA based on OAS1 (Hsa)
- Oas1d (2'-5' oligoadenylate synthetase 1D): implicated via orthology, IEA based on OAS1 (Hsa)
